Dissection, Blood Vessel
Homo sapiens, DisGeNET, curated associations

UMLS: C4277533
Class: Pathologic Function

Associated genes (5):
- AGT (angiotensinogen): score 0.30; CTD; 1 papers
- COL1A1 (collagen type I alpha 1 chain): score 0.30; CTD; 1 papers
- SMAD3 (SMAD family member 3): score 0.30; CTD; 1 papers
- TGFBR1 (transforming growth factor beta receptor 1): score 0.30; CTD; 1 papers
- TGFBR2 (transforming growth factor beta receptor 2): score 0.30; CTD; 2 papers
